Organism: Homo sapiens
Source: Harmonizome dataset DepMap CRISPR Gene Dependency
Set type: cell line
Association: gene-cell line associations by sensitivity of cell line to gene knockdown
Measurement: relative cell proliferation

Genes (532):
ZIK1, ELMO3, NUDT13, ATG4A, CDH26, VASH1, PCNX1, LOC105375355, PIEZO1, INMT, TNFRSF11A, ZNRF4, MYL3, CRELD2, MYLIP, SPATA33, FRY, FAM222A, RABL2B, MAGIX, IFITM5, CHST1, PPARG, H2BC1, AP5Z1,
SRRM4, SIRT5, HS3ST6, HSDL1, RAB17, ITM2C, ZSCAN1, PF4V1, AGRP, MECP2, CD59, OR51B4, PDE8B, LY6D, GGA3, GPR26, TMEM101, GPR137C, NAA80, USH1G, TCL1B, BMP8A, LYST, DACT1, NOXA1,
DNAJA4, C3orf52, ARHGAP18, TAC3, MYBL1, PTGFRN, MDH1, NSG1, RTL1, TGFBR1, MTA1, EDA, PAQR4, ZKSCAN1, PCIF1, DUSP15, ZNF417, AJM1, CGN, SLC26A5, UTS2R, TMUB1, VASP, TMEM39B, ANKRD2,
MAML3, MS4A10, ARFGAP3, PEX10, SLC12A1, NTHL1, PYGM, SLC16A13, EPHA10, PRRX2, C1QTNF5, FOXE3, CORT, WFDC5, FZD2, MCOLN2, LAMA1, FZD7, BTN1A1, PRKCG, RGL2, USP4, NSD2, SLC6A13, YES1,
CTNNA1, ITGA3, FERMT1, ZNF644, HOXA11, TCHH, SLK, UGT1A4, DISP3, HSD17B7, PKDCC, TRIM31, MRGPRE, HFE, SHBG, INPP5A, NLRP2, PRKD2, SLC37A1, MARCHF11, IGF2, JPT1, CAMKK2, DMKN, MBOAT4,
NCOR1, IRF2BP1, ARSG, EPHB4, ZBTB40, SLC27A5, GPLD1, ITGA6, ADD1, MORC2, SEMA3G, HOXA9, MBNL2, ATP2B3, SENP1, ZNF621, CD46, AMMECR1, L3MBTL1, PAM, TOMM5, LILRB4, SMC1B, CCDC106, PABPN1L,
SNX19, OR8I2, NCK1, ZFPL1, BCAP31, MRM1, GGN, SEMA4B, PPM1M, MCF2L, GAS2L1, DENND2B, LTBP3, CLCN6, ANKRD13B, MGARP, GRHL2, PGRMC2, ID4, RAF1, GP6, PPHLN1, CAMK1G, RBMS1, UNC13C,
HTR3D, PKP2, GUCY1B1, KRT32, AHNAK, RNF14, GLT8D1, OR5J2, LRRC75B, GPC1, PIGQ, ZNF226, RGS7BP, SLC27A1, DOK5, BCAR1, TMEM201, IHO1, HBQ1, IL7R, VSIG10L, TARM1, GSTP1, GNB5, PELI3,
RAB12, BRK1, ART5, CDC50A, FLYWCH2, OR8K1, GPSM1, TRAPPC6B, XXYLT1, NRBP2, SEPTIN6, DPP7, TSHZ1, POFUT2, MORN1, PAOX, ZNF343, ARHGEF11, CHST7, CSPG5, TRMT2A, FAM181A, FGF14, ATP5IF1, GRIN2C,
COMTD1, DNAJC10, PLIN4, MUS81, USF2, OR5B17, HORMAD2, PPME1, CDC25A, KIF21A, TAC4, CACYBP, HSD3B1, DLK1, TMCC3, MSH2, TNN, NLRP12, ALDH3A2, CCDC27, DNAJC5G, MCRIP2, CATIP, ARTN, ZNF213,
TSSK4, TTC7A, NME3, PSME1, DECR2, CR1L, GOLM2, MPZ, MACIR, GPR35, BARHL1, TP53I3, TGFBR3, BATF2, ERCC4, LCN15, CLDN22, GIGYF2, GAL3ST4, ZBED4, TAS1R1, ACR, MEA1, KIR3DL3, TSSK6,
AEN, TAF4, PPP2R5C, PDZD7, SAMD11, RFWD3, TTLL12, RAVER1, H2AZ2, GAMT, PLB1, ARPC5, TDRD9, ZNF263, AOPEP, LTB4R, PSD4, ACSS2, SLC41A3, KNCN, WASF2, PBRM1, C8B, BCAR3, NCDN,
KIAA0319, GNAQ, ENAH, FOXK1, ITPKA, KIF26A, MRPL2, BRD1, ITGB1, SPICE1, HADHA, C16orf95, FANCI, LEFTY2, TMEM204, OR10A5, RNF114, NLRP4, KRTAP5-5, FSCN3, APBA2, CDV3, FAM174B, ARHGEF5, MLH3,
BAG5, OR1F1, NEXN, EXTL2, LRRC34, TMEM130, TRMT11, CENPB, AFAP1L1, CPNE4, OR13C3, CDK3, AMPD2, REM1, OR11A1, TK1, TMEM89, CRYBA2, KRTAP5-6, ZNF512, OR7C2, CNIH4, EXOC3L2, TRAF4, TUSC3,
ZNF112, RCN2, FANCD2, SLC8A1, MZF1, RPRD2, NFIA, CPAMD8, RTP4, HLF, PLSCR4, GLUL, TMEM14C, UBE4A, HAPLN1, ZNF414, CPXCR1, DDRGK1, AQP2, CHFR, C8G, GORASP2, EFEMP2, KRTAP17-1, E2F2,
STRN3, USP19, ZNF329, NRM, EGR2, GPR137, PPARGC1B, TNFRSF9, FXR2, IMPA2, SYNE1, JUNB, BLOC1S3, PKN3, CREB1, ANKRD17, VXN, MEGF8, C1orf94, AGFG2, TMT1A, FLYWCH1, CASP9, GATC, GABRB2,
FUOM, INS, TMEM52, GALNT9, TMEM82, CROCC, CD6, DCDC2, SMTN, DOK1, CYSLTR2, NME6, ACP3, ADCK5, NCOR2, SLFN11, NEU2, SLC35E2B, MAPRE3, APOLD1, SYN3, DNAJB2, TSC22D4, LILRB2, DENND6B,
CADM4, SPMIP6, ZC3H10, PHF23, PIGY, ANO3, MTCH2, OR7D2, PTGDR2, UVSSA, ZNF444, AKIRIN1, C16orf86, DNAH5, ADGRL4, MYCT1, ABI1, SESTD1, SHLD2, LRRK1, CYB5R4, TTF1, KCTD6, PTRHD1, CHRDL2,
MFRP, DBH, CABLES2, ATXN2, ITGBL1, GID8, USH1C, ELOA2, TECPR1, DDX17, HEXD, COMMD6, ZNF572, KRTAP10-10, CER1, MEFV, PGPEP1, LAMP1, TLCD1, SPOCK2, GNPAT, FRAT2, AWAT1, RAP1GAP, OR2B11,
MRM2, GCH1, IRS2, PHPT1, PRCP, ABL1, CCDC178, PXN, WDR53, ATF7, IFIT3, TRERF1, NPEPPS, UPF3A, TRIT1, ARHGAP29, PITPNM3, SNX17, ENDOV, CHRNG, LCNL1, IL18BP, GPR15LG, SRSF4, SMURF2,
FITM2, SHARPIN, ST7L, LRRC2, RNF224, BEST1, ZFYVE28, ATF6B, MT1H, GNA15, TTC21A, CHST8, SLC6A16, EPS8L2, PIANP, STAMBPL1, SLC10A2, WDR76, SERINC4, ARHGEF7, SBK2, NISCH, MIP, KCTD18, VGLL4,
ZBTB7B, RABAC1, ZNF622, KEAP1, PTTG1, TGM5, PDLIM1

Gene set: PACADD161
Pancreatic Adenocarcinoma cell line (Cancer Dependency Map)
Link: https://depmap.org/portal/cell_line/ACH-001379
